positive regulation of nuclear-transcribed mRNA poly(A) tail shortening
Drosophila melanogaster, Gene Ontology annotations

Any process that increases the frequency, rate or extent of poly(A) tail shortening of a nuclear-transcribed mRNA. Poly(A) tail shortening is the decrease in length of the poly(A) tail of an mRNA from full length to an oligo(A) length.

Identifier: GO:0060213
Parent terms: is a regulation of nuclear-transcribed mRNA poly(A) tail shortening; is a positive regulation of mRNA catabolic process
Regulates: positively regulates nuclear-transcribed mRNA poly(A) tail shortening
Aspect: biological process
Evidence codes: IBA biological aspect of ancestor; IDA direct assay; IMP mutant phenotype

Genes annotated directly (5):
- CG13928 (uncharacterized protein): involved in, IDA PMID:26638074
- gw (gawky): involved in, IBA
- Marf1 (Meiosis regulator and mRNA stability factor 1): involved in, IDA PMID:30279526
- pum (pumilio): involved in, IDA PMID:24942623
- smg (smaug): involved in, IMP PMID:25816335
